Gene signatures from one study
Organism: Homo sapiens
Source: MSigDB 2026.2.Hs, chemical and genetic perturbations
Publication: Ichiba T et al., PMID 12663442

The liver, skin, and gastrointestinal tract are major target organs of acute graft-versus-host disease (GVHD), the major complication of allogeneic bone marrow transplantation (BMT). In order to gain a better understanding of acute GVHD in the liver, we compared the gene expression profiles of livers after experimental allogeneic and syngeneic BMT using oligonucleotide microarray. At 35 days after allogeneic BMT when hepatic GVHD was histologically evident, genes related to cellular effectors and acute-phase proteins were up-regulated, whereas genes largely related to metabolism and endocrine function were down-regulated. At day 7 after BMT before the development of histologic changes in the liver, interferon gamma (IFN-gamma)-inducible genes, major histocompatibility (MHC) class II molecules, and genes related to leukocyte trafficking had been up-regulated. Immunohistochemistry demonstrated that expression of IFN-gamma protein itself was increased in the spleen but not in hepatic tissue. These results suggest that the increased expression of genes associated with the attraction and activation of donor T cells induced by IFN-gamma early after BMT is important in the initiation of hepatic GVHD in this model and provide new potential molecular targets for early detection and intervention of acute GVHD.

ICHIBA_GRAFT_VERSUS_HOST_DISEASE_35D_DN
Hepatic graft versus host disease (GVHD), day 35: genes down-regulated in allogeneic vs syngeneic bone marrow transplant. Source: Suppl. data file 'BMT_356_public.xls': A35 vs S35 P<.01 and FC<0.5. Study organism: Mus musculus.
57 genes: ELOVL2, MKLN1, OAT, HSD3B2, HP, HMGCS2, RSRC2, PPP1R3C, BMPR2, GSTM5, ACSL1, SLC1A2, CYP2C8, FABP1, PPP1R2, UBAP2L, HLA-DRA, HAO2, CTSE, CELA1, MCM10, KLF10, LIFR, ADRB3, G6PC1, CES1, GAS1, PRLR, HSD3B1, CYP4A22, IGKV5-2, PIGU, RETSAT, ADCY9, CYP8B1, IGFALS, ELAC2, NR1D1, CYP2B6, RBM4B, INMT, LIPC, CES3, IGKC, CASP6, PAX3, RPAP1, KLF2, CYP7B1, FBXO21, CA14, VNN1, AVPR1A, VEGFB, RELN, PDZK1, SLC22A25

ICHIBA_GRAFT_VERSUS_HOST_DISEASE_35D_UP
Hepatic graft versus host disease (GVHD), day 35: genes up-regulated in allogeneic vs syngeneic bone marrow transplant. Source: Suppl. data file 'BMT_356_public.xls': A35 vs S35 P<.01 and FC>2. Study organism: Mus musculus.
141 genes: ADGRE1, AIF1, APBB1IP, ATP1B3, BCL2A1, BIRC5, BTG2, C1QA, C1QB, C1QC, CAMP, CASP1, CCL2, CCL4, CCL5, CCR1, CD14, CD52, CD53, CD5L, CD68, CD7, CD74, CFP, CHIA, CLIC1, COLGALT1, CSF1R, CTPS1, CTSC, CTSS, CXCL3, CXCL9, CYB561, CYBA, CYBB, CYP26A1, CYTIP, DCLRE1A, FCGR1A, FGL2, FPR1, GBP2, GDF5, GLTP, GPX3, GRN, HCK, HLA-B, HLA-DMA, HLA-DMB, HLA-DQA2, HLA-DQB1, HLA-DRB1, HPX, IFI16, IL18BP, IQGAP1, IRGM, ITGB2, LAPTM5, LBP, LCK, LCP2, LGALS3, LGMN, LILRA4, LILRB1, LITAF, LPL, LTF, LYZ, MARVELD1, MCM4, MCRS1, MMP12, MPEG1, MSR1, MT1F, MT1X, NABP1, NAMPT, NCF4, NCOA3, NFKBIZ, NNMT, NOP2, ORM1, ORM2, PDK3, PLAC8, PLD3, PLD4, PLK1, PROCR, PROM1, PRTN3, PSMB9, PTPN1, PTPRC, QSOX1, RBM3, RNASE3, RND2, RRAS, S100A11, S100A3, S100A6, S100A8, S100A9, SAMHD1, SCD, SCMH1, SELPLG, SEMA6B, SERPINA3, SH3GL1, SHISA5, SIRPA, SLFN12, SLPI, SMOC2, SNX10, SNX12, SPTLC2, STAT1, STX3, SULT2A1, TAP1, TAPBP, TFF3, TLR6, TMSB10, TMSB4X, TRAF3IP2, TRBC2, TSPAN4, TYROBP, UBD, VCAM1, WARS1

ICHIBA_GRAFT_VERSUS_HOST_DISEASE_D7_DN
Hepatic graft versus host disease (GVHD), day 7: down-regulated in allogeneic vs syngeneic bone marrow transplant. Source: Suppl. data file 'BMT_356_public.xls': A7 vs S7 P<.01 and FC<0.5. Study organism: Mus musculus.
48 genes: ACAA1, ADGRL1, ALAS2, C8G, CDC5L, CELA1, CRYL1, CYP2B6, CYP4A11, CYP4A22, DIO1, ELOVL2, ELOVL6, ELP1, EXOSC8, G6PC1, GHR, HBB, HMGCS2, HSD17B2, IGHA2, IGKV5-2, LIFR, LIPC, ME1, NAT8, NRP1, NXN, OSBPL5, PAPSS2, PER2, PGM3, PKLR, POM121, PRLR, PRM3, PROM1, RDH16, RELN, RPL22, SC5D, SERPINA6, SLC25A10, SLC26A1, SULT4A1, TENM3, UCK1, YJU2

ICHIBA_GRAFT_VERSUS_HOST_DISEASE_D7_UP
Hepatic graft versus host disease (GVHD), day 7: up-regulated in allogeneic vs syngeneic bone marrow transplant. Source: Suppl. data file 'BMT_356_public.xls': A7 vs S7 P<.01 and FC>2.0. Study organism: Mus musculus.
114 genes: ADGRE1, AKAP9, ARF3, ATP11A, BCL2A1, C1QB, C1QC, C8orf33, CCL2, CCL23, CCL7, CD14, CD53, CD5L, CD74, CDC42SE2, CLIC1, COL4A1, CRYAA, CRYBG1, CTSS, CXCL10, CXCL3, CXCL9, CYBA, EIF1AY, EOGT, FAS, FGL2, FKBP5, FLOT1, GBP2, GBP4, GIMAP4, HCK, HLA-DMA, HLA-DMB, HLA-DQA2, HLA-DQB1, HLA-DRA, HLA-DRB1, ICAM1, IFI16, IFI27, IFI35, IFIT1B, IFIT3, IL18BP, IL18R1, IL1RN, IL6ST, IRF1, IRF7, IRF8, IRGM, ISG15, ITPK1, KRT18, LBP, LCP2, LGALS3BP, LITAF, LY75, LY86, LYZ, MAK16, MARCO, MIR191, MNDA, MPEG1, MSR1, MT1F, N4BP1, NAMPT, NEK9, NFKBIA, NFKBIZ, ORM1, PLAC8, PLD3, PLD4, PROCR, PSMB10, PSMB8, PSMB9, PSME1, PSME2, PTGS1, PTPN1, RNASE3, RNF19B, RPS6KC1, SAAL1, SAMHD1, SERPINA10, SERPINA3, SHISA5, SLC11A1, SNX10, SOCS1, STAT1, TAP1, TAP2, TAPBP, TFF3, TMSB10, TMSB4X, TYROBP, UBA7, USP18, VCAM1, WARS1, XDH, ZIC3
